Pentadecane
Homo sapiens, DSigDB

Evidence: text mining of abstracts

Genes named with it (83):
- BBS9 (Bardet-Biedl syndrome 9): PMID 22468345, 23736791, 23513953, 23720387, 24171276, 22707530
- HMOX1 (heme oxygenase 1): PMID 25004879, 24213006, 24213006, 24925877, 24925877, 21843792
- AATF (apoptosis antagonizing transcription factor): PMID 21601617, 20600681, 20600681, 23837557, 22260108, 24250617
- POLD4 (DNA polymerase delta 4, accessory subunit): PMID 22293298, 23898083, 23811101, 22912669, 20558266, 22222932
- CBX8 (chromobox 8): PMID 21243586, 22314415, 24016040, 22136358, 20838625, 23690850
- CYCS (cytochrome c, somatic): PMID 23672105, 24482097, 22534194, 22416652, 22416644, 21596031
- ABCA1 (ATP binding cassette subfamily A member 1): PMID 22430528, 23085339, 23278498, 23762128, 19904526, 24769509
- IL4 (interleukin 4): PMID 22394222, 22104639, 22609491, 24564889, 23901215, 20018848
- ALOX5 (arachidonate 5-lipoxygenase): PMID 21255694, 22484053, 22484053, 20663038, 24556221
- RNASEH2A (ribonuclease H2 subunit A): PMID 23573150, 21115635, 19995599, 21496227, 21496227, 22405256
- PRDX2 (peroxiredoxin 2): PMID 23253152, 23632085, 24868464, 20934477, 23651565
- LDHA (lactate dehydrogenase A): PMID 21441621, 23225968, 21194942, 21288335, 22033422, 22290470
- ASRGL1 (asparaginase and isoaspartyl peptidase 1): PMID 23543876, 22077157, 22416644, 22705121, 21647311, 20110887
- IL1B (interleukin 1 beta): PMID 19995599, 20377995, 20686209, 24151629, 24791587
- EPHB2 (EPH receptor B2): PMID 22058152, 21415528, 24481680, 24886888, 19787459, 22367396
- TIMM8A (translocase of inner mitochondrial membrane 8A): PMID 21809951, 23889893, 23872252, 24818148, 23643093, 20838625
- IL10 (interleukin 10): PMID 22609491, 24564889, 24369313, 20583974, 22575213, 22575213
- HLP (hyperkeratosis lenticularis perstans): PMID 20109542, 23275017, 23127647, 23127647, 24939038, 24380714
- VEGFA (vascular endothelial growth factor A): PMID 22186303, 23126282, 23023137, 23750780, 24618536, 22924417
- PPARG (peroxisome proliferator activated receptor gamma): PMID 23126282, 22967722, 23630612, 24655493, 24481132, 21087351
- AKR1B1 (aldo-keto reductase family 1 member B): PMID 24341381, 23613832, 20127917, 24713265, 21442031, 24338950
- MAOB (monoamine oxidase B): PMID 23061319, 24501813, 24501813, 23803166, 20036304, 20036304
- STAT3 (signal transducer and activator of transcription 3): PMID 21163936, 21304528, 21304528, 22322442, 21442031, 24582615
- MAPK3 (mitogen-activated protein kinase 3): PMID 24641423, 20558266, 19787459, 22222932, 22367396, 23085339
- PGP (phosphoglycolate phosphatase): PMID 21299121, 21824511, 24793310, 24384612, 24486213, 20686209
- NFKB1 (nuclear factor kappa B subunit 1): PMID 19995599, 20018848, 19183244, 20164300, 20353767
- ACKR5 (atypical chemokine receptor 5): PMID 25015447, 23631499, 23631499, 24481132, 24151629, 24151629
- HEBP1 (heme binding protein 1): PMID 24213006, 20526679, 21957089, 23026305, 23026305, 24041017
- ITS: PMID 22761800, 24146079, 22397381, 22838839, 23484151, 25069164
- REXO1L1P (REXO1 like 1, pseudogene): PMID 20451575, 21506474, 21557843, 20448345, 22961563, 21710305
- ROS1 (ROS proto-oncogene 1, receptor tyrosine kinase): PMID 20624469, 23452983, 23085395, 23993526, 21368720, 22961563
- HBB (hemoglobin subunit beta): PMID 24735862, 23873616, 23798888, 22085276, 20367443, 22094064
- GYPE (glycophorin E (MNS blood group)): PMID 23338982, 22201024, 22712387, 24424342, 20059733
- ACHE (acetylcholinesterase (Yt blood group)): PMID 21601617, 20833520, 20600681, 21310209, 22260108, 23313795
- OPTN (optineurin): PMID 23845509, 23983359, 23983359, 20018848, 21496221, 20164300
- LCN1 (lipocalin 1): PMID 20521553, 21372534, 21499847, 22125956, 22960349, 24645495
- PLXNA3 (plexin A3): PMID 24752139, 23058991, 24877153, 21663482, 24690287
- SIL1 (SIL1 nucleotide exchange factor): PMID 24405115, 21513203, 23572969, 24027909, 24431495
- CDK2 (cyclin dependent kinase 2): PMID 21061467, 24146019, 24146019, 24889088, 22958292
- JAK2 (Janus kinase 2): PMID 21304528, 21304528, 24761844, 24582615, 24747164, 22066025
- IL27 (interleukin 27): PMID 20004644, 22795603, 22795603, 24482305, 22066025, 21695271
- MYC (MYC proto-oncogene, bHLH transcription factor): PMID 22367166, 23062075, 22969274, 21864667, 21866566, 23690850
- ALB (albumin): PMID 23543876, 20717877, 23518420, 21647311, 23983393, 23729560
- GLI2 (GLI family zinc finger 2): PMID 23337743, 19995599, 22402246, 23377135, 23137274
- MPO (myeloperoxidase): PMID 20624469, 22319957, 24739900, 21959183, 19592480, 24400858
- CROT (carnitine O-octanoyltransferase): PMID 22973842, 24477588, 20141623, 22047182, 22837051, 22151917
- FES (FES proto-oncogene, tyrosine kinase): PMID 21706164, 21706164, 25069165, 25069165, 22291132, 23251041
- TP53 (tumor protein p53): PMID 20598143, 24482097, 22744955, 21294426, 23510473, 22110367
- IL6 (interleukin 6): PMID 22083992, 23843731, 21880338, 20004644, 24555287, 24492951
- PCNA (proliferating cell nuclear antigen): PMID 23336508, 20525330, 22976928, 24012840, 24012840, 21859835
- CASP9 (caspase 9): PMID 21294426, 23127647, 22393956, 21710254, 24041017, 24742042
- MCL1 (MCL1 apoptosis regulator, BCL2 family member): PMID 22041103, 22969274, 23569403, 24742042, 20880395
- TNF (tumor necrosis factor): PMID 22181857, 23738137, 23573150, 20004644, 24555287, 24555287
- IL2 (interleukin 2): PMID 22181857, 23455214, 22395729, 21076492, 23762128, 24082319
- ISYNA1 (inositol-3-phosphate synthase 1): PMID 21999179, 23772116, 20799028, 22176677, 22803672, 21584194
- ATP8A2 (ATPase phospholipid transporting 8A2): PMID 21596031, 22888363, 23127647, 23983323, 24868464, 20558266
- MTOR (mechanistic target of rapamycin kinase): PMID 21829154, 23846222, 23976949, 23911554, 23095895, 23302650
- INS (insulin): PMID 24991104, 22247863, 23750083, 23376105, 19533042, 23079132
- COX8C (cytochrome c oxidase subunit 8C): PMID 21811908, 22484053, 21070843, 20068065, 24432370
- PARP2 (poly(ADP-ribose) polymerase 2): PMID 21964475, 21256832, 23660075, 21304528, 21866566, 21859835
- MMP9 (matrix metallopeptidase 9): PMID 22293298, 23811101, 20043102, 22322442, 22924417, 24066131
- ATP1B1 (ATPase Na+/K+ transporting subunit beta 1): PMID 23846222, 21966126, 21278739, 21278739, 22700087, 23651565
- DDR2 (discoidin domain receptor tyrosine kinase 2): PMID 22827543, 22203559, 22058152, 23262196, 23262196, 20068065
- BCL2 (BCL2 apoptosis regulator): PMID 21461558, 22203877, 21964475, 21256832, 22744955, 24449374
- SOD1 (superoxide dismutase 1): PMID 21959182, 24967413, 21368720, 24576210, 23384786, 21715262
- CYP2C8 (cytochrome P450 family 2 subfamily C member 8): PMID 20109542, 20109542, 24939038, 24939038, 24939038, 24380714
- PHETA1 (PH domain containing endocytic trafficking adaptor 1): PMID 22203559, 23261031, 23811043, 21968325, 23996134, 22511465
- CBL (Cbl proto-oncogene): PMID 23630612, 20920566, 21070843, 24582615, 24008356
- CDT1 (chromatin licensing and DNA replication factor 1): PMID 25071580, 23756193, 21192665, 21192665, 24220725, 24220725
- IRF6 (interferon regulatory factor 6): PMID 20803116, 20385024, 21428716, 23079132, 20473561, 23347830
- NFKB2 (nuclear factor kappa B subunit 2): PMID 20377995, 20018848, 23295168, 19904526, 23983146
- NSG1 (neuronal vesicle trafficking associated 1): PMID 21294426, 23510473, 21864667, 22948180, 24889088, 23983146
- SLC17A5 (solute carrier family 17 member 5): PMID 23770051, 24808635, 22416644, 22705121, 21647311, 23983393
- BCL2L1 (BCL2 like 1): PMID 24449374, 22969274, 23569403, 20068065, 20880395, 22231395
- CASP3 (caspase 3): PMID 23317275, 20849608, 21964475, 21256832, 22744955, 24449374
- STAT1 (signal transducer and activator of transcription 1): PMID 22609491, 21843792, 24587007, 24747164, 23254377, 22066025
- NELFCD (negative elongation factor complex member C/D): PMID 22394222, 22104639, 24892832, 24564889, 23554784, 24482305
- SLC7A1 (solute carrier family 7 member 1): PMID 22814961, 24967413, 20141623, 22620275, 21756187, 21075805
- TAOK1 (TAO kinase 1): PMID 24808635, 23426404, 23845509, 20878699, 20018848, 22430528
- GPX1 (glutathione peroxidase 1): PMID 21756187, 22033422, 21197427, 24250617, 22455995, 23356854
- CYGB (cytoglobin): PMID 22718621, 24477588, 23251523, 24376689, 24956277, 22047182
- TYR (tyrosinase): PMID 21284663, 23930006, 20645728, 23781272, 24191339, 24412339
- MMP2 (matrix metallopeptidase 2): PMID 20645728, 23811101, 20739158, 20043102, 22924417, 23278498
